Organism: Homo sapiens
Source: Harmonizome dataset GO Biological Process Annotations 2015
Set type: biological process

Genes (90):
AANAT ADIPOQ AGXT AKAP6 AKAP9 ALDH3A1 APEX1 AQP1 AQP8 AQP9 AREG ASS1 BCKDHB BIRC2 BRAF BSG CARM1 CDO1 CFTR CITED1 CNGA3 COL1A1 CPS1 CREM CRHBP
CYP11A1 CYP17A1 DMTN DUOX1 DUOX2 DUSP1 EGR1 EGR2 EGR3 EGR4 FOS FOSB FOSL1 FOSL2 GPD1 HCN1 HCN2 HCN3 HCN4 IGFBP5 INPP5K ITPR2 JUN JUNB JUND
KCNE1 KCNQ1 MMP19 NDUFS4 NOX4 OXT PAX4 PDE3A PER1 PFKFB1 PKLR PLA2G5 PLAT PPARGC1B PTK2B PTPRN RAP1A RAP1B RAPGEF1 RAPGEF2 RAPGEF3 RELA REN SDC1 SFTPC
SLC26A3 SLC26A6 SLC5A5 SLC6A3 SLC8A3 SPARC SREBF1 STAR STAT1 STC1 TEK THBD VGF WNT10B WT1

Set: response to camp
Any process that results in a change in state or activity of a cell or an organism (in terms of movement, secretion, enzyme production, gene expression, etc.) as a result of a cAMP (cyclic AMP, adenosine 3',5'-cyclophosphate) stimulus. (Gene Ontology, GO_0051591)
Link: http://amigo.geneontology.org/amigo/term/GO:0051591
